Disease: autosomal recessive intellectual developmental disorder 2
Species: Rattus norvegicus
Database: Alliance of Genome Resources disease annotations
Description: An autosomal recessive intellectual developmental disorder that has material basis in homozygous mutation in the gene encoding cereblon (CRBN) on chromosome 3p26.
Identifier: DOID:0081178
Synonyms: CRBN-related condition; INTELLECTUAL DISABILITY, AUTOSOMAL RECESSIVE 2; Mental Retardation, Autosomal Recessive 2; mental retardation, autosomal recessive 2A; MRT2; MRT2A
Parent terms: is a autosomal recessive intellectual developmental disorder
Evidence codes: IEA electronic annotation

Associated genes (1):
- Crbn (cereblon): implicated via orthology, IEA based on CRBN (Hsa)
